Organism: Homo sapiens
Source: Harmonizome dataset CTD Gene-Chemical Interactions
Set type: chemical
Association: gene-chemical associations by manual literature curation
Measurement: association by literature curation

Genes (900):
P4HA2, IFITM1, SLC25A10, AKT1, NMI, ADNP2, MGMT, PRODH, TXNRD2, LGALS3, CILP, CDKL5, FGF9, CASP3, CASP6, ATP5F1A, MTTP, CA2, EGF, LDHA, CDKN2AIP, MAPK8, RBFOX2, CTNNB1, EIF4EBP1,
PDS5B, RAB40B, FBP1, SDC2, CGGBP1, FXN, PRDX5, PDXK, ADORA2B, MUC16, UHRF1, KIT, ERVFRD-1, ELF2, TIMP1, ING4, PPP1R7, APOB, ABR, P3H2, SUPV3L1, TNK1, AIFM1, HNRNPAB, ARL6IP5,
ENTPD6, MAP4, ZKSCAN8, BTG2, DEPTOR, RNASET2, SPTAN1, FAM168A, CD44, CIDEB, FEN1, ATR, NACC1, SPON1, SIRT1, RAD23A, PPP1R13L, ACVR1C, XRCC3, SLC5A5, ATP5MK, HSD11B1, NUDT1, SRPK1, ESAM,
CASP12, TRAF2, MACF1, HSPA8, KLK6, CXCL2, ASXL2, SRPK2, SLC39A7, SLC29A1, PBX1, RALB, TP63, RANBP1, PLK1, SUGT1, AKT2, CCNE1, SULT1A1, GSTT1, LCN2, NCAPD2, ACHE, TPM3, MLH1,
MGST1, PON1, SLC7A11, CCNB1, RHOA, FABP1, SYBU, RNF2, CCL2, MYEF2, MIS18BP1, PTPN11, HNRNPC, CDK4, RPS18, NQO1, FKBP2, EGR1, FOSL1, TRAP1, MCL1, MAPK3, RAD50, PDS5A, PROM1,
TYMS, IL6R, ESRRB, OGT, DSPP, RANBP3, CES3, PLEKHA5, AKR1C3, AKR1C1, ATP7A, RET, RGS17, NME1, MED21, DCK, ATP5MG, DICER1, TUBB2A, SRC, HLA-G, JUN, BRCA2, DNM1L, ABCB1,
YARS1, FASTK, TENT5A, RFC5, TLR2, GOT2, SSR1, NLRP3, HTRA2, SHH, RBM17, RPL21, MAP2K6, DMBT1, RPL36, RBM14, RRAGD, PUS1, TRIB3, HUWE1, BCL2L1, TNFRSF11A, PDCD5, RNF34, ZYX,
HLA-DPA3, SHROOM3, YAP1, HHEX, RHEB, NEDD9, TRPA1, P2RX7, PMPCA, PRRC2C, DECR1, DKK1, MAL, TPI1, STAT1, FAN1, TGFB1, TPM1, APEX1, DDR1, BAK1, XPC, B3GALT4, RHPN2, H2BC4,
ZFP36L2, BUB3, WWC1, CITED2, VIM, EGFR, BCAR1, GSTM3, WDHD1, HIF1A, LRIG1, DST, GCNT2, TAF1C, SYT13, OGFR, URI1, PFKP, SET, CDC6, COL4A5, ACIN1, GSTP1, MAP1LC3B, TRMT44,
SP100, RSF1, CASP9, SLC1A4, CELSR2, CXCL1, PTK2, ARG1, MAGED2, PAFAH1B2, NOS2, ZFP36L1, ACSL3, SNAI2, MAD2L2, DCN, PRDX6, MPO, MAP7D1, CORO1C, ABHD18, GSTM2, EP300, DDX5, FOXC1,
TF, PMAIP1, RAD51C, MT2A, RAP1A, CSF2, H6PD, XIAP, GUCY1B1, ATM, FBL, ICAM1, SLC22A2, TP73, RAD51AP1, SCRN1, PKM, KAT5, RBBP7, ZC3H11A, DEK, ABCG2, FANCC, ARF6, HAVCR1,
TANK, TXN, TCF20, APOE, SOCS2, REV3L, CSF3, H2AX, CDKN2A, DNMT1, BHMT, UTF1, MAPK1, HSD17B8, ACACA, APAF1, PTEN, DUSP6, WDR46, POU5F1, POLA1, NBN, RND3, HADH, TPMT,
FAM13A, TXNDC17, AQP2, RPS4X, NOS3, NFKB1, COMT, VDAC1, UQCRC1, CTAGE4, AHCYL1, SLC22A5, IL13RA1, NAB1, COL11A2, A2M, BACH1, HDAC6, ARID5B, GSK3B, BIRC3, PPARG, PARP1, BRD8, CES2,
PUF60, THUMPD1, ZNF93, SFXN1, IL33, DDIT4, VPS52, LIMCH1, RXRB, NGF, KLK8, TUBB3, CCND1, YBX1, RFK, TGM2, PUS7, MT1F, RUNX3, PARP2, HMGA1, MMP9, PTGES, LHB, CTNNAL1,
XPA, ALKBH2, CYCS, SLC22A24, HSPA9, ATOX1, PALB2, HDAC1, MFN2, ABCC1, CYP3A4, SNRPA, ATG5, CCNG2, TNF, MAPK14, SRSF2, POP4, NANOG, BMP7, YES1, FSTL1, PAK2, ENSA, LANCL1,
CHEK2, CDK2, KMT2A, TMEM205, BAAT, PSMA1, HSPA1A, GCNT1, RPS6KA1, BAD, SPP1, GMPPA, NYNRIN, MMUT, SPTLC2, SLC27A5, HP1BP3, UBR7, LMNA, CD81, IL10, ADAM10, HNRNPF, KLK15, BRIP1,
BNIP3, IL1R1, BASP1, COMMD1, TUBA1A, ITPA, STEAP1, KLF2, CXCL10, SKP2, KAT6A, AURKA, HOGA1, IMPACT, NFKBIA, PCM1, PARK7, USP37, RAD21, SOD2, PLIN2, TRIM28, MT-CO2, NDUFS8, ADRM1,
ITGAE, C11orf68, LUZP1, TFAP2A, SULF1, PTGS2, MYC, KDM4B, CYP2C9, TDP1, ATF4, BBC3, TNNI3, P2RY11, NFYA, VAV3, LRP2, DIABLO, RASSF1, GAPDH, TAB1, CDKN1B, PAPPA2, TSC2, GAS7,
CLU, ACYP2, MYBBP1A, GSTZ1, PHLDA1, SLC47A1, NOTCH2, MRPS28, CNOT12, NDUFV2, PPIE, UGDH, TRIM24, CYP2A6, FASLG, DYRK2, CYP1A2, BIN1, MED1, KLK1, LTBP1, STK11, SLC31A2, BCL2, SFN,
LEP, UBE3A, SMC3, TRIOBP, YTHDF2, SH3BGRL3, ECHS1, XBP1, KEAP1, UGT2B17, TLR4, TRIP13, ESR2, CHD1, TFB1M, CASP8, GARS1, BSCL2, TSPAN12, PROS1, SALL4, HSPD1, CTNNA1, PARG, PYCARD,
WFDC2, SUOX, PRKCA, GSTO1, SLC22A8, GPAA1, PDZD4, PAX8, PHIP, VEGFA, EPO, MDC1, MBD3, E2F1, TGFA, MIR155, SHC1, NIBAN1, SQSTM1, MPP2, HSD17B12, CHFR, SYNGR2, RING1, STMN1,
TAGLN, TNFRSF1A, PFKFB4, PSMB10, FASN, CKMT1B, FN1, BARD1, CALCB, PRKDC, CCL5, MAP2K2, INA, GNAS, AHCY, XRCC1, DPYD, STAT6, GSTM1, IFNG, CASP2, ECH1, XRCC6, ANXA5, SLC31A1,
EHHADH, SMN1, SLC12A1, ACOX2, SH2B3, FADS1, SIRT3, SLC2A1, BCL2L11, GAS1, CAT, TESMIN, ARMCX2, HSPB1, PRKCI, AMN, DKC1, SLC2A3, GJB1, IGFBP5, TUBB6, KLK11, NFATC4, TRAPPC9, RBCK1,
HMOX1, MT-ND1, SOD3, AKR1B1, STK17A, NEAT1, DRAP1, ENPP2, GSTA3, CYP3A5, ATF2, PRNP, HDAC3, NUCLEOLIN, USP18, UBB, ASTN1, TLN1, MFGE8, NUMA1, MTOR, MDM2, GPX3, PABPC1, RRM2B,
EEF2, BIRC5, BCAS4, AFF1, RBP1, RPS14, D6S2723E, KLK4, KHSRP, CDH2, P4HB, DENND4A, CLDN7, DAD1, KIF20B, SWAP70, CAPN2, PKP2, APMAP, UROD, CD40LG, TARDBP, CASP1, SLC22A6, UGT1A6,
THAP5, FMOD, ABCC5, TMSB4XP6, TBC1D17, MPG, SLC25A1, NSMCE4A, ABCC2, PTBP1, GALNT7, MYO9A, GAPVD1, BCAM, PCCB, FHIP1B, ALB, IL1B, CREBBP, AREG, ABCC3, RPS4Y2, HIPK2, NDUFB6, FANCD2,
HNF1A, UGT1A1, RUVBL2, MT1X, HSPA5, ASS1, PPIA, STAT3, HSPE1, NPM1, PRL, ZMYM4, GOLGA4, CAV1, MFN1, SYNJ2, CDC40, FOS, PPP1R2, BMI1, GADD45A, PXDN, RAD23B, TNFRSF18, CAPN1,
RPS6KA6, EIF4EBP2, UGT1A3, RPL6, CXCL8, IL18, AHNAK, GSR, TP53, BBX, MEST, FTLP3, PARD6A, NCOA3, EIF4B, CD59, KRT17, CFHR1, KLK12, MAD2L1, IL6, AKAP8, NOD1, BIN2, ERBB2,
PCNA, DSN1, NBR1, MYRF, DDX39A, TYMP, PAFAH1B3, TPP2, ABHD2, ITGB1, FANCG, CTDSP1, BAX, RPS6, DAB2, S100P, PTGS1, CDKN1A, PPP1R1B, MKI67, VWF, POP1, USP14, NR4A1, NOB1,
SLC1A2, PHGDH, DDIT3, MAPKAPK2, IKBKB, RGS10, CRMP1, EDNRA, ATP6V1G2, IGF1R, ARHGEF19, SNAP29, KDM1A, ACO2, LAPTM4B, TMX4, TXNRD1, EMX2, KCNK1, F8A3, MAPK9, NES, GCLC, BSG, SOD1,
KLK10, CYP1A1, GSK3A, PPP1R17, PTBP3, PSPC1, SERPINB4, SLC6A12, MMP2, RBM33, SLPI, CD151, PHF14, ABCC4, CYLD, HNRNPA1, KLF3, STYX, GOLGA8A, MT1G, IL1A, AEBP2, CNTNAP2, MCM6, NR1I2,
KLK3, TNFRSF1B, BRCA1, IFI30, MSH2, SMG1, VAPA, GJA1, MAP2K1, CAND1, PLP2, TP53I3, NFE2L2, TJP1, ECI1, TOP2B, LMNB1, RELA, MSH3, MET, CTH, FANCI, SLC25A13, GJB2, UPK1B,
HNRNPH1, CASP7, CALB1, PIGA, ABL1, SP110, ATP5ME, SLC7A1, SLC20A1, RB1, ANXA1, ATP7B, ERCC1, EEF1G, KCNE4, CDH3, SERPINE2, AKAP12, PIWIL2, IL7, PRKCD, GLRX2, BID, ERCC6, CCNA2,
PLIN3, TRADD, FGFR2, CDK1, ATAD2, WRN, TNFAIP3, CDC25C, TNFRSF10B, PPP3CB, SMTN, PMS2, TBPL1, CTSB, CHEK1, PPM1G, CD55, SLC7A8, CALD1, GAST, UCP2, KLK7, CCDC85B, MSN, NDUFA9,
TNFSF10, QSOX1, AKR1C2, OPTN, CASP4, NMU, FAS, GOLGA8B, ABHD11, CFLAR, KLK9, ID4, EIF2A, NOX4, EPCAM, GSTA1, CDH1, HLA-A, FOXO3, KLK5, PRDX1, SH3PXD2A, ARHGEF6, BIRC2, RACK1,
SPTBN1, MDH2, KCNA5, CLOCK, TERT, ELMO2, SNAPC3, AMY1A, CYP2E1, ERCC4, CDK17, NAIP, PROC, KLK2, EMP3, UCHL5, DNMT3B, CDC25A, TNFRSF10A, SULT1A2, ARHGAP11A, HNRNPA2B1, HPCAL1, ATP5PO, SRRM2

Gene list: Cisplatin
A diamminedichloroplatinum compound in which the two ammine ligands and two chloro ligands are oriented in a cis planar configuration around the central platinum ion. An anticancer drug that interacts with, and forms cross-links between, DNA and proteins, it is used as a neoplasm inhibitor to treat solid tumours, primarily of the testis and ovary. (Chemical Entities of Biological Interest Ontology, CHEBI_27899)
Link: http://ctdbase.org/detail.go?type=chem&acc=D002945
